# MARTINOSTAT

Organism: Homo sapiens
Source: DGIdb

Targets (6):
- HDAC2 (histone deacetylase 2): inhibitor; GuideToPharmacology
- HDAC6 (histone deacetylase 6): inhibitor; GuideToPharmacology
- HDAC3 (histone deacetylase 3): inhibitor; GuideToPharmacology
- HDAC4 (histone deacetylase 4): inhibitor; GuideToPharmacology
- HDAC5 (histone deacetylase 5): inhibitor; GuideToPharmacology
- HDAC1 (histone deacetylase 1): inhibitor; GuideToPharmacology
